# Diabetic Amyotrophy

Organism: Homo sapiens
Source: Enrichr library GeDiPNet 2023
Set type: genes associated with a disease
Resource: http://gedipnet.bicnirrh.res.in/

Genes (14):
- CASP3 (caspase 3)
- CAT (catalase)
- CHRM2 (cholinergic receptor muscarinic 2)
- GRM5 (glutamate metabotropic receptor 5)
- HGF (hepatocyte growth factor)
- INSR (insulin receptor)
- LEPR (leptin receptor)
- MME (membrane metalloendopeptidase)
- MMP2 (matrix metallopeptidase 2)
- MMP9 (matrix metallopeptidase 9)
- NTF3 (neurotrophin 3)
- SGK1 (serum/glucocorticoid regulated kinase 1)
- TGFB1 (transforming growth factor beta 1)
- TLR4 (toll like receptor 4)
